GO term: Lewy neurite
Species: Gallus gallus
Database: Gene Ontology annotations
Description: Elongated neuronal process, often with side branches and more than one branching point, described in brains of patients with Parkinson's disease. Lewy neurites stain positively for ubiquitin in brainstem and forebrain regions affected in Parkinson's disease.
Identifier: GO:0097462
Parent terms: is a neuron projection
Aspect: cellular component
Evidence codes: IEA electronic annotation

Genes annotated directly (1):
- FBXO7 (F-box protein 7): located in, IEA
